# laminin-523 trimer

Organism: Bos taurus
Source: Gene Ontology annotations
Aspect: cellular component
Evidence codes: IEA electronic annotation

A laminin complex composed of alpha5, beta2 and gamma3 polypeptide chains.

Genes annotated directly (3):
- LAMA5 (laminin subunit alpha 5): part of, IEA
- LAMB2 (laminin, beta 2 (laminin S)): part of, IEA
- LAMC3 (laminin subunit gamma 3): part of, IEA

Identifier: GO:1990340
Synonyms: laminin-15 complex; laminin-523
Parent terms: is a laminin trimer
